# synaptic transmission, dopaminergic (GO:0001963)

Organism: Homo sapiens
Source: miEAA, GO Annotations indirect mature

microRNAs (4):
hsa-miR-16-5p hsa-miR-335-5p hsa-miR-142-3p hsa-miR-1-3p
